Organism: Sus scrofa
Source: Gene Ontology annotations
Aspect: cellular component
Evidence codes: IBA biological aspect of ancestor; IEA electronic annotation

Genes annotated directly (8):
- AKAP4 (A-kinase anchoring protein 4): is active in, IBA; IEA | located in, IEA
- CABYR (calcium binding tyrosine phosphorylation regulated): is active in, IBA | located in, IEA
- FSCB: is active in, IBA
- GSTM3 (glutathione S-transferase mu 3): located in, IEA
- I3LTW2: is active in, IBA
- LDHA (lactate dehydrogenase A): located in, IEA
- PGK2 (phosphoglycerate kinase 2): is active in, IBA
- SPA17 (sperm autoantigenic protein 17): is active in, IBA | located in, IEA

GO term: sperm fibrous sheath
A cytoskeletal structure surrounding the axoneme and outer dense fibers of the sperm flagellum. Consists of two longitudinal columns connected by closely arrayed semicircular ribs that assemble from distal to proximal throughout spermiogenesis. The fibrous sheath probably influences the degree of flexibility, plane of flagellar motion, and the shape of the flagellar beat.
Identifier: GO:0035686
Synonyms: flagellar fibrous sheath; flagellum fibrous sheath
Parent terms: is a cellular anatomical structure; part of sperm flagellum
